Organism: Rattus norvegicus
Source: Rat Genome Database disease ontology annotations
Evidence codes: ISO sequence orthology

Genes annotated directly (4):
- Kdr (kinase insert domain receptor): ISO PMID:10554031
- Mxi1 (MAX interactor 1, dimerization protein): ISO from ClinVar; ISO PMID:10470286
- Nras (NRAS proto-oncogene, GTPase): ISO from CTD PMID:16239399
- Vegfa (vascular endothelial growth factor A): ISO PMID:10554031

Disease: neurofibrosarcoma
A malignant tumor that arises from small cutaneous nerves, is locally aggressive, and has a potential for metastasis. Characteristic histopathologic features include proliferating atypical spindle cells with slender wavy and pointed nuclei, hypocellular areas, and areas featuring organized whorls of fibroblastic proliferation. The most common primary sites are the extremities, retroperitoneum, and trunk. These tumors tend to present in childhood, often in association with NEUROFIBROMATOSIS 1. (From DeVita et al., Cancer: Principles & Practice of Oncology, 5th ed, p1662; Mayo Clin Proc 1990 Feb;65(2):164-72)
Identifier: DOID:3512
Synonyms: neurofibrosarcomas; neurogenic sarcoma; neurogenic sarcomas; neurosarcoma
Parent terms: is a fibrosarcoma; is a neurofibroma
